# fungal-type vacuole membrane

Organism: Nakaseomyces glabratus CBS 138
Source: Gene Ontology annotations
Aspect: cellular component
Evidence codes: IEA electronic annotation

The lipid bilayer surrounding a vacuole, the shape of which correlates with cell cycle phase. The membrane separates its contents from the cytoplasm of the cell. An example of this structure is found in Saccharomyces cerevisiae.

Genes annotated directly: located in, IEA (13):
ATG1 CAGL0I03652g CAGL0D05852g CAGL0K02761g CAGL0J05104g CAGL0M00352g PHM4 CAGL0E00649g CAGL0G06138g PEP12 VPS27 CAGL0H03729g CAGL0E02607g

Identifier: GO:0000329
Synonyms: membrane of vacuole with cell cycle-correlated morphology
Parent terms: is a lytic vacuole membrane; part of fungal-type vacuole
